Organism: Homo sapiens
Source: Enrichr library Rummagene signatures
Set type: gene sets mined from supplementary tables of open-access papers
Resource: https://rummagene.com/

Labelled down (84):
SSX3, SCRG1, JSRP1, OR51F2, SPAG11B, SSX9P, NT5C1B, SSX8P, KLHL34, GRIPAP1, BBS7, SSX4B, H2BC5, SSX5, CPEB1, TSNAXIP1, ALOX15B, PAX6, CHAC1, KBTBD4, PPP1R2B, IL12RB1, SLC26A4, IL33, SLC45A2,
NT5C1B-RDH14, SSX1, SSX6P, CNGA3, SHISA2, SSX4, APBA2, EAPP, AMPD2, HGSNAT, EPG5, IRGC, SCGB3A2, GRAP2, ARID1B, PPP1R2P1, MIA, AGRN, PSKH1, PROK1, RSPH10B2, LRRC43, LINS1, CCR2, HR,
RAB40AL, OR5M3, SUDS3, SSX2B, PNMT, SLC38A5, RASL11B, PTCH2, ACP3, RAB40B, SSX2, GLTPD2, SSX7, MGAT4B, RSPH10B, SREBF1, RAB15, SPAG11A, OCLN, PKLR, RABGGTA, PPP1R2, ZNF580, IBSP, FAM221A,
FOXP2, ITGB3, ENAM, FOXP1, SOX2, KIF27, RAB40A, ARHGEF5, VEGFA

Gene set: PMC3724450-NIHMS484220-supplement-2.xls-4hr 2Fold Down Genes Matched pr-Symbol
Study: PMC3724450
